Organism: Homo sapiens
Source: KEA3, HIPPIE library
Content: binding partners from HIPPIE

Interacting proteins (15):
ALK, CBL, DUSP6, EGFR, ERRFI1, GRB2, MTMR14, PIK3C2B, PIK3R1, PKM, PLCG1, PTPN1, RAF1, SHC1, TNK2

Kinase: LTK (leukocyte receptor tyrosine kinase)
